# melanoma and neural system tumor syndrome

Organism: Rattus norvegicus
Source: Rat Genome Database disease ontology annotations
Evidence codes: ISO sequence orthology

A syndrome characterized by predisposition to cutaneous melanoma and neural tumor (typically astrocytomas) development that has material basis in heterozygous mutation in the CDKN2A gene on chromosome 9p21.3.

Genes annotated directly (1):
- Cdkn2a (cyclin-dependent kinase inhibitor 2A): ISO from CTD; ISO from OMIM; ISO from ClinVar PMID:10390011

Identifier: DOID:0111511
Synonyms: cutaneous malignant melanoma and cerebral astrocytoma; melanoma-astrocytoma syndrome
Parent terms: is a autosomal dominant disease; is a melanoma; is a syndrome; is a malignant astrocytoma
